# C14orf149

Organism: Homo sapiens
Source: Enrichr library BioPlex 2017
Set type: proteins that physically interact with the named protein or belong to its complex
Resource: http://bioplex.hms.harvard.edu/

Genes (10):
- RPS14 (ribosomal protein S14)
- POLR3C (RNA polymerase III subunit C)
- UTRN (utrophin)
- CCNE2 (cyclin E2)
- DIXDC1 (DIX domain containing 1)
- IP6K3 (inositol hexakisphosphate kinase 3)
- CPZ (carboxypeptidase Z)
- ACOT9 (acyl-CoA thioesterase 9)
- ALDH7A1 (aldehyde dehydrogenase 7 family member A1)
- RPL22L1 (ribosomal protein L22 like 1)
